# NONHSAG051777

Organism: Homo sapiens
Source: miEAA, NPInter mature

microRNAs (5):
hsa-miR-324-3p, hsa-miR-665, hsa-miR-613, hsa-miR-361-3p, hsa-miR-103a-2-5p
